# proteasome core complex

Organism: Candida dubliniensis CD36
Source: Gene Ontology annotations
Aspect: cellular component
Evidence codes: IEA electronic annotation

A multisubunit barrel shaped endoprotease complex, which is the core of the proteasome complex.

Genes annotated directly: part of, IEA (14):
CD36_42350, CD36_52050, PRE1, PRE10, PRE2, PRE3, PRE5, PRE6, PRE8, PRE9, PUP1, PUP2, PUP3, SCL1

Identifier: GO:0005839
Synonyms: macropain
Parent terms: is a intracellular protein-containing complex; is a catalytic complex; part of proteasome complex
